Organism: Homo sapiens
Source: miEAA, miRPathDB GO Biological process mature

microRNAs (18):
- hsa-miR-1251-5p
- hsa-miR-212-3p
- hsa-miR-29b-3p
- hsa-miR-182-5p
- hsa-miR-138-5p
- hsa-miR-98-3p
- hsa-miR-6789-5p
- hsa-miR-9-5p
- hsa-miR-183-5p
- hsa-miR-26a-5p
- hsa-let-7f-2-3p
- hsa-miR-199a-5p
- hsa-miR-21-5p
- hsa-miR-1185-1-3p
- hsa-miR-574-3p
- hsa-let-7b-5p
- hsa-miR-1185-2-3p
- hsa-miR-27a-3p

microRNA set: protein acetylation
